Gene list: PC(18:1(9Z)/20:4(8Z,11Z,14Z,17Z))
Species: Homo sapiens
Database: Harmonizome dataset HMDB Metabolites of Enzymes
Link: http://www.hmdb.ca/metabolites/HMDB08115
Set type: metabolite
Association: protein-metabolite associations by manual literature curation
Measurement: association by literature curation

Genes (77):
ABCB4 APOA5 ARFGAP1 ATP10A ATP10B ATP10D ATP11A ATP11B ATP11C ATP8A1 ATP8A2 ATP8B1 ATP8B2 ATP8B3 ATP8B4 ATP9A BDH1 CEPT1 CHKA CHPT1 CLC LCAT LPCAT1 LPCAT2 LPCAT3
LRAT LYPLA1 LYPLA2 MOGAT2 PCTP PCYT1A PCYT1B PEBP1 PEBP4 PEMT PITPNA PITPNB PITPNM1 PITPNM2 PITPNM3 PLA2G10 PLA2G12A PLA2G12B PLA2G15 PLA2G1B PLA2G2A PLA2G2C PLA2G2D PLA2G2E PLA2G2F
PLA2G3 PLA2G4A PLA2G4B PLA2G4C PLA2G4D PLA2G4E PLA2G4F PLA2G5 PLA2G6 PLB1 PLCD3 PLD1 PLD2 PLD3 PLD4 PLD6 PLSCR1 PLSCR2 PLSCR3 PLSCR4 PLSCR5 PLTP PNPLA6 PTDSS1 SCGB1A1
SGMS1 SGMS2
